Organism: Homo sapiens
Source: MSigDB 2026.2.Hs, GO biological process

Members (241):
TBC1D25, ADD2, CAPZA1, TCIRG1, ATXN7, GFM2, CHMP6, ABCE1, TTBK2, CAPZB, VPS39, MID1IP1, HMGA1, PPP1R10, SCAF8, VPS33A, CLN3, MICAL2, CHMP2B, LMOD3, SMAD7, GAS2L1, CLTA, BECN1, FAF2,
SWAP70, LMOD1, HDGFL3, APEH, MRRF, KIF18A, STX17, AVIL, MTRFR, STMN2, PIK3CA, TSG101, TMOD3, INSR, UPF1, STX1A, NFE2, BNIP3, FIGNL1, GABARAPL2, RUBCN, EPS8, SETX, TMOD4, ADD3,
MAP1LC3B2, WNK1, CLASP2, CKAP5, PDXP, VAMP8, JMJD4, LMOD2, MTPN, BMERB1, PEX2, CARMIL2, STMN1, H2BC1, MTRF1L, IST1, VMP1, SUPT16H, SMARCE1, MYC, NES, MAP1LC3B, CALCOCO2, TFIP11, SNAP29,
SCIN, TAOK1, MPO, H2AC25, CHMP4BP1, NAV3, UBQLN1, CHMP3, UVRAG, NCKAP5, VPS4B, SLN, MAP1LC3A, TWF2, CHMP4C, TRIM21, CHMP7, MICAL1, CHMP1A, SEMA5A, DYRK3, PRR3, VIL1, PPP1R9B, TRAF2,
CHMP4A, ASPH, SCAF4, PEX12, RDX, TECPR1, VPS4A, CHMP1B, CKAP2, VILL, CLEC16A, SMCR8, DSTN, TRPV4, VPS16, ATP6V0A2, ETF1, SHFL, DNAJC6, ATP6V0A4, PLEK, ATAD2B, TNF, GAS2L2, DNAJC17,
ATG5, SPEF1, GSN, WDR1, MAP1A, ATP2A2, PLEKHH2, ZFAND1, PEX5, NCKAP5L, TMOD1, MICAL3, KIF2C, WASHC2C, SH3GL1, PIK3C3, TMEM39A, CAPG, STMND1, VTA1, UBQLN4, GAK, PIK3R4, OGFOD1, PHF23,
GABARAPL1, STMN4, CAMSAP2, CHMP4B, ARHGEF2, ADRB2, CHMP5, GABARAPL3, KIF21A, KIF18B, KIF24, FGF13, PEX14, KLC1, SVIL, FIRRM, TPX2, AFG2B, SET, PEX10, ASB2, CCSAP, ATAD2, GABARAP, CAPZA3,
CIB1, KIF5B, LAMP2, CARMIL1, ATG14, FYCO1, SYNJ1, NAPB, MRPL58, ACTN2, KIF2A, NSF, MAP1LC3C, STMN3, CALM1, TNP1, PIF1, SPAST, KIF19, ATG12, TRIOBP, CHMP2A, TOM1, IGF1R, CAPZA2,
IRAK3, GSPT2, FLII, TRIM54, ATP6V0A1, F2RL1, SH3BP1, VCP, CFL1, LIMA1, HEMK1, CFL2, IRGM, MAP1S, CLTB, KATNB1, SNX14, MAP1B, HSPA8, ADD1, GRWD1, TMOD2, TWF1, PPP1CA, PYM1,
SSRP1, APC2, CRACD, HDAC6, APC, RUBCNL, CLTC, SHISA5, AURKB, MFSD8, MTRF1, GSPT1, CLASP1, RPL23, KIF2B, NAPA

Set: GOBP_PROTEIN_CONTAINING_COMPLEX_DISASSEMBLY
protein-containing complex disassembly
Exact source: GO:0032984
